CIDEC-related familial partial lipodystrophy
Homo sapiens, Orphanet rare diseases and associated genes

A rare, genetic lipodystrophy characterized by abnormal subcutaneous fat distribution, resulting in preservation of visceral, neck and axilliary fat and absence of lower limb and femorogluteal subcutaneous fat. Additional clinical features are acanthosis nigricans, insulin-resistant type II diabetes mellitus, dyslipidemia, and hypertension, leading to pancreatitis, hepatomegaly and hepatic steatosis.

Identifier: ORPHA:435651
Parent terms: is a Familial partial lipodystrophy

Associated genes (1):
- CIDEC (cell death inducing DFFA like effector c): disease-causing germline mutation(s) (loss of function), PMID:20049731
